Organism: Homo sapiens
Source: Human Phenotype Ontology gene annotations

Genes with this phenotype in their diseases (2):
- FOXE3 (forkhead box E3): cataract 34 multiple types (OMIM:612968)
- LIM2 (lens intrinsic membrane protein 2): cataract 19 multiple types (OMIM:615277, 10/23)

Phenotype: Membranous cataract
A form of cataract in which the lens substance has shrunk, leaving a collapsed, flattened capsule with little or no cortex or epithelium on the lens.
Identifier: HP:0010922
Parent terms: is a Cataract
